# GO0010803 regulation of tumor necrosis factor mediated signaling pathway

Organism: Mus musculus
Source: miEAA, miRWalk GO mature

microRNAs (6):
mmu-miR-297a-5p, mmu-miR-9-5p, mmu-miR-136-5p, mmu-miR-26a-5p, mmu-miR-340-5p, mmu-miR-30e-5p
